microRNA set: putamen development (GO:0021758)
Species: Mus musculus
Database: miEAA, GO Annotations indirect mature

microRNAs (8):
mmu-miR-208b-3p, mmu-miR-499-5p, mmu-miR-208a-3p, mmu-miR-1192, mmu-miR-136-5p, mmu-miR-495-3p, mmu-miR-5101, mmu-miR-190a-5p
